translation
Mus musculus, Gene Ontology annotations

The cellular metabolic process in which a protein is formed, using the sequence of a mature mRNA or circRNA molecule to specify the sequence of amino acids in a polypeptide chain. Translation is mediated by the ribosome, and begins with the formation of a ternary complex between aminoacylated initiator methionine tRNA, GTP, and initiation factor 2, which subsequently associates with the small subunit of the ribosome and an mRNA or circRNA. Translation ends with the release of a polypeptide chain from the ribosome.

Identifier: GO:0006412
Synonyms: protein translation
Parent terms: is a macromolecule biosynthetic process; is a protein metabolic process; part of protein biosynthetic process
Child terms with annotated genes: cytoplasmic translation (203); translational initiation (87); translational elongation (84); translational termination (12); tRNA aminoacylation for protein translation (41); mitochondrial translation (109); regulation of translation by machinery localization (1); translation at synapse (48); maintenance of translational fidelity (3)
Aspect: biological process
Evidence codes: IBA biological aspect of ancestor; IC inferred by curator; IDA direct assay; IEA electronic annotation; IGI genetic interaction; IMP mutant phenotype; ISA sequence alignment; ISO sequence orthology; ISS sequence or structural similarity; NAS non-traceable author statement; TAS traceable author statement

Genes annotated directly (43):
- Rps5 (ribosomal protein S5): involved in, IEA; IBA; ISO
- Mrpl43 (mitochondrial ribosomal protein L43): acts upstream of or within, ISO
- Rpl19 (ribosomal protein L19): acts upstream of or within, IC PMID:6993285 | involved in, IEA
- mt-Rnr2 (16S rRNA, mitochondrial): acts upstream of or within, TAS PMID:7332926
- Rps24 (ribosomal protein S24): acts upstream of or within, ISO PMID:1840675 | involved in, IEA
- mt-Rnr1 (12S rRNA, mitochondrial): acts upstream of or within, TAS PMID:7332926
- Eif2s1 (eukaryotic translation initiation factor 2, subunit 1 alpha): acts upstream of or within, IDA PMID:10882126; IDA PMID:12388085; IDA PMID:16176978
- Rpl9 (ribosomal protein L9): acts upstream of or within, IC PMID:7600302 | involved in, IEA
- Eif3m (eukaryotic translation initiation factor 3, subunit M): acts upstream of or within, IMP PMID:24003236
- Mrpl15 (mitochondrial ribosomal protein L15): acts upstream of or within, ISA PMID:10593885 | involved in, IEA
- Eif2ak2 (eukaryotic translation initiation factor 2-alpha kinase 2): acts upstream of or within, IDA PMID:7519779
- Rps4x (ribosomal protein S4, X-linked): involved in, IEA; IBA; ISO
- Rpl29 (ribosomal protein L29): acts upstream of or within, IMP PMID:17195189 | involved in, IEA
- Mrpl2 (mitochondrial ribosomal protein L2): acts upstream of or within, ISA PMID:10593885 | involved in, IEA
- Elp6 (elongator acetyltransferase complex subunit 6): acts upstream of or within, IMP PMID:30097576
- Eif2a (eukaryotic translation initiation factor 2A): acts upstream of or within, IDA PMID:7519779 | involved in, IEA
- Mrpl17 (mitochondrial ribosomal protein L17): acts upstream of or within, ISA PMID:10593885 | involved in, IEA
- Rps29 (ribosomal protein S29): acts upstream of or within, ISO PMID:8781548 | involved in, IEA
- Rpl24 (ribosomal protein L24): acts upstream of or within, IMP PMID:15289434; ISO
- Rps23 (ribosomal protein S23): involved in, IEA; ISS; IBA; ISO
- Mrpl41 (mitochondrial ribosomal protein L41): involved in, ISS; IBA; IEA; ISO
- Secisbp2 (SECIS binding protein 2): acts upstream of or within, IMP PMID:27956496
- Gm2044 (predicted gene 2044): acts upstream of or within, IMP PMID:37612724
- Mrpl10 (mitochondrial ribosomal protein L10): involved in, ISS; IBA
- Mrpl51 (mitochondrial ribosomal protein L51): acts upstream of or within, IDA PMID:11402041 | involved in, ISS; IBA
- Mrpl57 (mitochondrial ribosomal protein L57): acts upstream of or within, IDA PMID:11402041
- Mrpl27 (mitochondrial ribosomal protein L27): acts upstream of or within, ISO | involved in, IEA; IBA
- Mrpl55 (mitochondrial ribosomal protein L55): involved in, ISS; IBA
- Rps3a1 (ribosomal protein S3A1): involved in, IEA; ISS; IBA; ISO
- Rpl23 (ribosomal protein L23): acts upstream of or within, ISO PMID:11124519 | involved in, IEA
- Rbm3 (RNA binding motif (RNP1, RRM) protein 3): acts upstream of or within, IDA PMID:15684048
- Rpl27a (ribosomal protein L27A): acts upstream of or within, IGI with SGD:S000006437 PMID:2643099 | involved in, IEA
- Mrpl52 (mitochondrial ribosomal protein L52): involved in, ISS; IBA
- Rpl10 (ribosomal protein L10): acts upstream of or within, ISO | involved in, IEA; IBA
- Rpl32 (ribosomal protein L32): acts upstream of or within, IC PMID:6993285 | involved in, IEA
- Rack1 (receptor for activated C kinase 1): acts upstream of or within, IMP PMID:23212600
- Mrpl11 (mitochondrial ribosomal protein L11): acts upstream of or within, ISO | involved in, IEA; IBA
- Rpl7 (ribosomal protein L7): acts upstream of or within, IC PMID:2648130
- Mrpl39 (mitochondrial ribosomal protein L39): acts upstream of or within, ISA PMID:10593885
- Mrps7 (mitchondrial ribosomal protein S7): acts upstream of or within, ISA PMID:10581179 | involved in, IEA; IBA
- Eif2ak3 (eukaryotic translation initiation factor 2 alpha kinase 3): acts upstream of or within, IDA PMID:12388085
- Rps17 (ribosomal protein S17): acts upstream of or within, ISO PMID:7748157 | involved in, IEA
- Ighmbp2 (immunoglobulin mu DNA binding protein 2): involved in, NAS PMID:19299493

Genes annotated directly: involved in, IEA (115):
Abce1, Cpeb1, Cpeb2, Cpeb3, Cpeb4, Eef2, Eif1ad11, Eif1ad12, Eif1ad13, Eif1ad14, Eif1ad15, Eif1ad16, Eif1ad17, Eif1ad18, Eif1ad19, Eif1ad3, Eif1ad4, Eif1ad7, Eif2b3, Eprs1, Fau, Gfm1, Gfm2, Gm6133, Gm6525,
Guf1, Mettl17, Mir1983, Mrpl14, Mrpl18, Mrpl19, Mrpl21, Mrpl33, Mrpl35, Mrpl36, Mrpl37, Mrpl4, Mrpl47, Mrpl49, Mrpl9, Mrps10, Mrps14, Mrps15, Mrps16, Mrps17, Mrps18a, Mrps18b, Mrps18c, Mrps2, Mrps21,
Mrps23, Mrps30, Mrps6, Mrps9, Mrrf, n-TSaga9, n-TStga1, Nars1, Qars1, Qrsl1, Rars2, Rpl10a, Rpl13, Rpl13a, Rpl14, Rpl15, Rpl17, Rpl18, Rpl18a, Rpl21, Rpl22, Rpl22l1, Rpl23a, Rpl26, Rpl27,
Rpl27rt, Rpl28, Rpl31, Rpl32-ps1, Rpl34, Rpl35, Rpl35a, Rpl36, Rpl36a, Rpl37, Rpl37a, Rpl38, Rpl39, Rpl39l, Rpl4, Rpl41, Rpl5, Rpl6, Rpl8, Rps11, Rps12, Rps13, Rps15, Rps15a, Rps16,
Rps18, Rps19, Rps20, Rps21, Rps26, Rps27a, Rps28, Rps3, Rps6, Rps7, Rps8, Rps9, Rpsa, Uba52, Wars1

Genes annotated directly: involved in, IEA; IBA (16):
- Mrpl12 (mitochondrial ribosomal protein L12)
- Mrpl22 (mitochondrial ribosomal protein L22)
- Mrpl24 (mitochondrial ribosomal protein L24)
- Mrpl30 (mitochondrial ribosomal protein L30)
- Mrps11 (mitochondrial ribosomal protein S11)
- Mrps12 (mitochondrial ribosomal protein S12)
- Mrps5 (mitochondrial ribosomal protein S5)
- Rpl10l (ribosomal protein L10-like)
- Rpl11 (ribosomal protein L11)
- Rpl12 (ribosomal protein L12)
- Rpl3 (ribosomal protein L3)
- Rpl3l (ribosomal protein L3-like)
- Rps14 (ribosomal protein S14)
- Rps2 (ribosomal protein S2)
- Rps27 (ribosomal protein S27)
- Rps27l (ribosomal protein S27-like)

Genes annotated directly: involved in, IBA (7):
- Eef1a1 (eukaryotic translation elongation factor 1 alpha 1)
- Eef1a2 (eukaryotic translation elongation factor 1 alpha 2)
- Gspt1 (G1 to S phase transition 1)
- Gspt2 (G1 to S phase transition 2)
- Hbs1l (Hbs1-like (S. cerevisiae))
- Rars1 (arginyl-tRNA synthetase 1)
- Srbd1 (S1 RNA binding domain 1)

Genes annotated directly: acts upstream of or within, ISO | involved in, IEA (8):
- Mrpl1 (mitochondrial ribosomal protein L1)
- Mrpl13 (mitochondrial ribosomal protein L13)
- Mrpl16 (mitochondrial ribosomal protein L16)
- Mrpl20 (mitochondrial ribosomal protein L20)
- Mrpl23 (mitochondrial ribosomal protein L23)
- Mrpl3 (mitochondrial ribosomal protein L3)
- Mrpl32 (mitochondrial ribosomal protein L32)
- Mrpl34 (mitochondrial ribosomal protein L34)

Genes annotated directly: involved in, ISO (4):
Egfr Akt1 Eif4g1 Eif2b1

Further genes annotated to more specific terms (250):
Aars1, Aars2, Aarsd1, Abcf1, Akt1s1, Ang, Ang2, Ang3, Ang4, Ankzf1, Ascc2, Ascc3, Atxn3, Aurkaip1, Cars1, Cars2, Cdk5rap3, Cdkal1, Chchd1, Ckap5, Dalrd3, Dap3, Dars1, Dars2, Ddrgk1,
Ddx3x, Dele1, Denr, Depdc5, Dhx29, Dhx33, Drg1, Drg2, Ears2, Eef1b2, Eef1d, Eef1g, Eef2k, Eefsec, Eif1, Eif1a, Eif1ad, Eif1ax, Eif1b, Eif2ak1, Eif2ak4, Eif2b2, Eif2b4, Eif2b5, Eif2d,
Eif2s2, Eif2s3x, Eif2s3y, Eif3a, Eif3b, Eif3c, Eif3d, Eif3e, Eif3f, Eif3g, Eif3h, Eif3i, Eif3j1, Eif3j2, Eif3k, Eif3l, Eif4a1, Eif4a2, Eif4e, Eif4e1b, Eif4e2, Eif4e3, Eif4ebp1, Eif4g2, Eif4g3,
Eif5, Eif5a, Eif5a2, Eif5b, Eif6, Elac1, Etf1, Fars2, Farsa, Farsb, Fastkd2, Fbxo4, Ftsj1, Fxr1, Gadd45gip1, Gars1, Gatb, Gatc, Gcn1, Gigyf2, Gpr155, Gsk3b, Gtpbp1, Gtpbp2, Hars1,
Hars2, Hemk1, Hspa5, Iars1, Iars2, Kars1, Kcmf1, Klhdc10, Lamtor1, Larp1, Lars1, Lars2, Lrrc47, Ltn1, LTO1, Map3k20, Mars1, Mars2, Mcts1, Mcts2, Mif4gd, Mrpl28, Mrpl38, Mrpl40, Mrpl42,
Mrpl44, Mrpl45, Mrpl46, Mrpl48, Mrpl50, Mrpl53, Mrpl54, Mrpl58, Mrps22, Mrps24, Mrps25, Mrps26, Mrps27, Mrps28, Mrps31, Mrps33, Mrps34, Mrps35, mt-Ta, mt-Tc, mt-Td, mt-Te, mt-Tf, mt-Tg, mt-Th,
mt-Ti, mt-Tk, mt-Tl1, mt-Tl2, mt-Tm, mt-Tn, mt-Tp, mt-Tq, mt-Tr, mt-Ts1, mt-Ts2, mt-Tt, mt-Tv, mt-Tw, mt-Ty, Mtfmt, Mtg2, Mtif2, Mtif3, Mtor, Mtres1, Mtrf1, Mtrf1l, Mtrfr, Nars2,
Ncbp1, Ncbp2, Nemf, Nmnat2, Nprl2, Ogt, Oma1, Otud3, Padi6, Parp16, Pars2, Pelo, Plxnb2, Prkaa1, Prkaa2, Pstk, Ptcd3, Ptrh1, Rbm4, Rchy1, Rheb, Rnf14, Rnf152, Rnf25, Rnh1,
Rpl30, Rpl7a, Rplp0, Rplp1, Rplp1rt, Rplp2, Rps10, Rps25, Rps6kb1, Rps6kb2, Rptor, Rraga, Rragc, Samtor, Sars1, Sars2, Saysd1, Secisbp2l, Sepsecs, Skic2, Skic3, Skic8, Slbp, Smyd5, Tars1,
Tars2, Tars3, Tbk1, Tcf25, Trip4, Trnau1ap, Trnt1, Tsc2, Tsfm, Tufm, Ubr4, Ufl1, Ufsp2, Usp10, Usp21, Usp4, Vars1, Vars2, Wars2, Wdr24, Yars1, Yars2, Ywhag, Zc3h15, Zfp598
